# PMC4002434-pone.0095875.s014.xls-cmpExprsBP NOR 24-Down

Organism: Homo sapiens
Source: Enrichr library Rummagene signatures
Set type: gene sets mined from supplementary tables of open-access papers
Resource: https://rummagene.com/

Labelled down (813):
AACS, ABCC12, ABCC8, ABCG2, ABCG4, ABHD12B, ACAD9, ACAN, ACE, ACHE, ACOT7, ACTA2, ACTC1, ACTL6B, ACTN1, ACTR3B, ADAM11, ADAM19, ADAM23, ADAMTS10, ADAMTS8, ADARB1, ADCY1, ADCY4, ADCYAP1,
ADGRB1, ADGRB2, ADGRG6, ADGRL1, ADRA1D, ADRA2A, ALKBH6, ALS2CL, AMDHD2, AMIGO1, AMIGO2, AMPH, ANKRD24, ANXA11, AOC3, AP2A1, ARAP3, ARC, ARF5, ARHGAP44, ARHGDIA, ARID3B, ARL10, ARL4D, ARMC7,
ARSA, ART3, ASL, ATF3, ATP13A2, ATP1A1, ATP1A3, ATP6AP1, ATP6V0A1, ATP6V0C, ATP6V0D1, ATP8A2, B3GNT2, B3GNT4, B4GALNT1, B9D1, B9D2, BABAM2, BAHCC1, BAIAP2, BAIAP3, BCKDK, BDNF, BORCS5, BPHL,
BSN, C1QTNF4, C2CD2L, C2CD4C, CA4, CACNA1A, CACNA1B, CACNA1E, CACNA1G, CACNA2D3, CACNB1, CACNG2, CACNG3, CADM3, CALHM2, CALM3, CALY, CAMK1G, CAMK2B, CAMK2N2, CAMKK1, CAMKV, CAMTA2, CANT1, CAPN1,
CAPZB, CARMIL3, CASQ2, CAVIN3, CBFA2T3, CBLN2, CCDC106, CCDC22, CCDC62, CCDC86, CCN2, CD40, CDH22, CDH23, CDH24, CDH8, CDH9, CDK5R1, CDK5R2, CDT1, CELF5, CELSR2, CEP170B, CEP72, CES4A,
CFAP184, CFAP74, CFB, CHAD, CHAF1B, CHGB, CHPF2, CHRFAM7A, CHRM1, CHRNA4, CHRNA7, CHRNB2, CHSY3, CHTF18, CITED2, CLEC14A, CLEC2L, CLSTN1, CLSTN2, CLSTN3, CMIP, CNN1, CNTNAP1, COCH, COL11A2,
COL1A2, COL23A1, COL26A1, COL6A2, COMTD1, CORO6, CORT, CPLX1, CPNE5, CPNE6, CPNE7, CPNE9, CRABP1, CRHBP, CRHR1, CRIP1, CRYM, CSMD2, CTDP1, CTSD, CTXN1, CUX2, CX3CL1, CYB561, CYP26B1,
CYP46A1, CYP4X1, CYYR1, DACT1, DCAF12L1, DCAF12L2, DCDC2, DCLK1, DDX51, DENND6B, DGAT2, DGKA, DGKI, DGKQ, DGKZ, DHCR24, DHDDS, DHRS11, DISP2, DLGAP4, DLK2, DMWD, DNAJC30, DNAJC5G, DNAL4,
DNM1, DOC2A, DOCK3, DOP1B, DPF1, DPH1, DRC1, DRD5, DRP2, DSCAML1, DTD1, DUSP1, DUSP2, DUSP5, DYDC2, DYNLT5, DYRK1B, EBF1, ECM2, EDN3, EEF1A2, EFNA3, EFNB3, EGR1, EGR3,
EGR4, ELFN2, ELMOD1, ELN, ENC1, EPHA10, EPHA5, ETV5, EXTL1, FABP3, FAIM2, FAM131A, FAM163A, FAM171A2, FAM174B, FBLN5, FBLN7, FBXO40, FBXO44, FBXW9, FCGBP, FHOD1, FIBP, FIGNL2, FKBP11,
FKBPL, FLNA, FLRT1, FLT3, FLT4, FMNL1, FN3K, FNDC9, FOSB, FOXC1, FRAS1, FRZB, FSCN1, FSTL4, FXYD7, GABRA3, GABRD, GALNT14, GALNT17, GAS2, GATA2, GBA1, GDA, GDPD5, GFUS,
GGT7, GIMAP8, GINS3, GLB1L3, GLT1D1, GMPPA, GMPPB, GNG3, GOT1, GPAA1, GRB14, GRIN1, GRIN2D, GRIN3A, GRINA, GRM2, GRN, GSK3A, H1-10, HAPLN4, HCN1, HCN3, HCST, HERPUD1, HIPK4,
HLA-DMA, HOMER2, HPCA, HPCAL1, HRC, HRH3, HS6ST2, HSPA12A, HSPA12B, HSPB3, HSPB7, HTR2C, HTR5A, HUNK, HYKK, ICAM5, IER2, IFI44L, IGFBP6, IL34, IMPG1, INHA, INPP5J, INTS1, IQCC,
IQGAP3, IQSEC2, IQSEC3, ISLR, ITGA3, ITGA8, ITIH4, JAG2, JUNB, KATNB1, KCNA3, KCNA5, KCNAB2, KCNB1, KCNB2, KCNF1, KCNG1, KCNH1, KCNH2, KCNH3, KCNJ4, KCNK1, KCNK3, KCNK4, KCNQ2,
KCNT1, KIAA0513, KIF17, KIRREL3, KLC2, KLF2, KNCN, L1CAM, LARGE1, LBH, LDAF1, LDB1, LDOC1, LIMS2, LINC02210-CRHR1, LINGO1, LMCD1, LMTK2, LMTK3, LPCAT4, LRFN1, LRFN2, LRFN3, LRRN2, LRRTM1,
LRTM2, LRWD1, LTBP4, LTK, LYNX1, LYNX1-SLURP2, LYVE1, MADD, MAGED1, MAGEE1, MAP1LC3A, MAP1S, MAP3K13, MAPK15, MAPK8IP3, MARCHF4, MARK4, MAST1, MBOAT7, MCAM, MCAT, MCHR1, MCOLN1, MDH1B, MDH2,
ME3, MEF2D, MEGF6, MEIS3, MEIS3P1, MEIS3P2, MFAP4, MFSD2A, MGAT4B, MGP, MGRN1, MICAL1, MICAL2, MINDY4, MIPEP, MLIP, MOAP1, MPEG1, MRAP2, MRPL2, MRPL37, MSC, MTHFR, MTUS2, MUC20,
MUSTN1, MX1, MX2, MYADM, MYADML2, MYH11, MYL9, MYO15A, MYO5C, NAF1, NAPA, NCALD, NCDN, NDRG4, NECTIN1, NELL2, NEXN, NFIX, NGEF, NISCH, NKAIN1, NKD1, NNAT, NOMO1, NOMO2,
NOMO3, NOXA1, NPHS1, NPTX1, NPTX2, NPTXR, NPY, NR4A1, NR4A2, NR4A3, NRG1, NRG4, NRGN, NRM, NSF, NSG1, NTN5, NTSR1, NUDT18, NUMBL, OAS1, OCA2, OGN, OLFML2A, OLFML2B,
OPRL1, OTUB1, OTUB2, OVGP1, P2RX5, PACSIN1, PAK1, PALMD, PCDH1, PCDH8, PCDHAC2, PCED1B, PCSK2, PCYOX1L, PDE1B, PDE2A, PDE4C, PDK2, PDLIM7, PELI3, PENK, PGAP3, PGM5, PHF7, PHYHIP,
PI4K2B, PI4KA, PICK1, PIGW, PIGZ, PILRB, PIM2, PIN1, PIP5K1C, PITPNM2, PKD1, PLA2R1, PLAC8, PLB1, PLBD2, PLCB2, PLD3, PLEK, PLEKHG2, PLEKHG5, PLN, PLPPR3, PNCK, PNMA3, PNMA8B,
PNMT, PNOC, PNPLA7, POLR2A, POLR2J, POLR2J2, POLR2J3, PORCN, PPEF1, PPM1J, PPP2R5D, PPP5C, PRAF2, PRAG1, PRDM8, PRELID3A, PRKACA, PRKAR1B, PRKCD, PRKCG, PRMT8, PRR12, PRR7, PRRT1, PRRT2,
PRRT3, PTGES, PTGIS, PTGS1, PTPN3, PTPN5, PTPRN, PTPRN2, PTPRR, PYCR3, QSOX1, QTGAL, RAB3A, RAMP2, RAMP3, RAP1GAP, RAP1GAP2, RAPGEFL1, RARA, RASAL1, RASGRF1, RASGRP4, RASL11A, RBM20, RBM3,
RBP4, REC8, RELL2, RELN, RERGL, RFC5, RFPL1, RFPL2, RFPL3, RFPL4A, RFPL4AL1, RGS4, RGS6, RHEBL1, RHOV, RIIAD1, RIN1, RNF128, RNF187, RNF208, RNF26, RPH3A, RPH3AL, RPRML, RPS6KL1,
RPUSD3, RSAD2, RTBDN, RTN1, RTN4R, RTN4RL1, RUSC1, RUSC2, S100A4, SARS2, SCAF1, SCAMP5, SCN2B, SCN3B, SEC61A2, SELPLG, SEMA3G, SEMA4F, SEMA5B, SEMA6C, SERPINF1, SEZ6, SEZ6L2, SGPP2, SH3BP1,
SHF, SHISA7, SIDT1, SIN3B, SLC12A5, SLC17A7, SLC17A9, SLC1A6, SLC22A10, SLC22A17, SLC22A25, SLC22A9, SLC25A22, SLC25A44, SLC25A45, SLC27A4, SLC29A1, SLC30A3, SLC32A1, SLC35E4, SLC36A1, SLC37A1, SLC38A5, SLC39A3, SLC43A1,
SLC45A1, SLC4A8, SLC67A1, SLC6A16, SLC6A17, SLC6A20, SLC6A7, SLC7A4, SLC7A8, SLC8A2, SLC9A1, SLC9A5, SLCO2A1, SLFN11, SLFN13, SLIT1, SLIT3, SLITRK5, SLN, SMAP2, SMPD3, SMYD3, SNAPC4, SNCB, SNRPN,
SNURF, SNX32, SORBS2, SOSTDC1, SPAG4, SPATA2L, SPDYE4, SPEF1, SPEG, SPINT2, SPRN, SST, SSTR1, ST8SIA5, STARD5, STIMATE, STK11IP, STK32C, STOML1, STRC, STRCP1, STX1A, STX1B, STXBP1, SULT4A1,
SUSD1, SV2B, SVOP, SYN1, SYN2, SYN3, SYNGAP1, SYNGR1, SYNGR3, SYNPO2, SYP, SYT12, SYT2, SYT3, SYT5, SYT6, SYT7, TAC1, TAF1A, TAGLN, TAMALIN, TASP1, TBC1D17, TBL3, TBR1,
TECPR1, TESPA1, TGFB1I1, THY1, TIGD2, TMEM106A, TMEM121B, TMEM130, TMEM132D, TMEM132E, TMEM160, TMEM169, TMEM17, TMEM175, TMEM198, TMEM35A, TMEM38A, TMEM45B, TMEM59L, TMEM63B, TMEM63C, TMEM86A, TMEM88, TNFRSF19, TNFSF10,
TOLLIP, TOX2, TP53I11, TRANK1, TRAPPC9, TRIM17, TRIM54, TRPM2, TRPM4, TSC2, TSPYL2, TTC39A, TTC9B, TUBA4A, TUBA8, TUBB2A, TUBB3, TVP23A, TXNRD3, UBE2S, UCHL1, ULK4, UNC13A, UNC5A, USP11,
USP5, VAMP1, VAMP2, VARS1, VGF, VN1R2, VN1R3, VSIG10L, VSTM2L, VWCE, WASF1, WDR86, WFDC1, WNK2, WNT10B, WNT2, WNT4, WRAP53, WSCD2, XTBD1, YJEFN3, YPEL4, ZCCHC12, ZCCHC18, ZDHHC24,
ZFPM1, ZGPAT, ZNF169, ZNF267, ZNF296, ZNF341, ZNF418, ZNF419, ZNF773, ZNF836, ZNF841, ZSWIM4, ZYX

Study: PMC4002434
